Organism: Homo sapiens
Source: Gene Ontology annotations
Aspect: biological process
Evidence codes: IEA electronic annotation; ISS sequence or structural similarity

Genes annotated directly (3):
- CREB1 (cAMP responsive element binding protein 1): involved in, IEA
- MIR149 (microRNA 149): involved in, ISS (occurs in fibroblast)
- SMAD3 (SMAD family member 3): involved in, IEA

GO term: positive regulation of transforming growth factor beta3 production
Any process that activates or increases the frequency, rate, or extent of production of transforming growth factor-beta3.
Identifier: GO:0032916
Synonyms: positive regulation of TGF-B3 production; positive regulation of TGFB3 production; positive regulation of transforming growth factor-beta3 production; up regulation of transforming growth factor-beta3 production; up-regulation of transforming growth factor-beta3 production; upregulation of transforming growth factor-beta3 production
Parent terms: is a regulation of transforming growth factor beta3 production; is a positive regulation of transforming growth factor beta production
Regulates: positively regulates transforming growth factor beta3 production
